human papillomavirus 33: curated Gene Ontology annotations
Source: UniProt-GOA
Evidence codes: IPI physical interaction; ISS sequence or structural similarity

host cell cytoplasm (cellular component, GO:0030430)
- E4 (Protein E4): located in, ISS

host cell nucleus (cellular component, GO:0042025)
- P0DKA2 (Protein E8^E2C): located in, ISS
- E4: located in, ISS

protein binding (molecular function, GO:0005515)
- E6 (Protein E6): enables, IPI with UniProtKB:Q12959 PMID:22898364; enables, IPI with UniProtKB:Q14160 PMID:22898364; enables, IPI with UniProtKB:Q96QZ7 PMID:22898364
